neural fold bending
Rattus norvegicus, Gene Ontology annotations

The morphogenesis of the neural fold elevations that results in the movement of the tips of the elevations towards each other in order to fuse.

Identifier: GO:0021503
Parent terms: is a embryonic morphogenesis; is a morphogenesis of an epithelial fold; part of neural fold formation
Aspect: biological process
Evidence codes: ISO sequence orthology

Genes annotated directly (1):
- Luzp1 (leucine zipper protein 1): acts upstream of or within, ISO
